GO0045861 negative regulation of proteolysis
Homo sapiens, miEAA, miRWalk GO mature

microRNAs (35):
hsa-let-7b-5p, hsa-miR-1-3p, hsa-miR-103a-3p, hsa-miR-1226-3p, hsa-miR-124-3p, hsa-miR-155-5p, hsa-miR-16-5p, hsa-miR-17-5p, hsa-miR-181a-5p, hsa-miR-18a-5p, hsa-miR-192-5p, hsa-miR-193b-3p, hsa-miR-204-5p, hsa-miR-21-5p, hsa-miR-215-5p, hsa-miR-222-3p, hsa-miR-26b-5p, hsa-miR-30a-5p, hsa-miR-30e-3p, hsa-miR-331-3p, hsa-miR-335-5p, hsa-miR-34a-5p, hsa-miR-378a-5p, hsa-miR-433-3p, hsa-miR-484,
hsa-miR-613, hsa-miR-615-3p, hsa-miR-7-5p, hsa-miR-744-5p, hsa-miR-760, hsa-miR-877-3p, hsa-miR-9-5p, hsa-miR-92a-3p, hsa-miR-92b-3p, hsa-miR-93-5p
